# cell surface receptor protein serine/threonine kinase signaling pathway

Organism: Rattus norvegicus
Source: Gene Ontology annotations
Aspect: biological process
Evidence codes: IBA biological aspect of ancestor; IEA electronic annotation; ISO sequence orthology

The series of molecular signals initiated by an extracellular ligand binding to a receptor on the surface of the target cell where the receptor possesses serine/threonine kinase activity, and ending with the regulation of a downstream cellular process, e.g. transcription.

Genes annotated directly (6):
- Akap3 (A-kinase anchoring protein 3): acts upstream of or within, ISO | involved in, IBA
- Akap4 (A-kinase anchoring protein 4): acts upstream of or within, ISO | involved in, IBA
- Bmpr1b (bone morphogenetic protein receptor type 1B): acts upstream of or within, ISO | involved in, IEA
- Bmpr2 (bone morphogenetic protein receptor type 2): involved in, IEA; ISO
- Ecsit (ECSIT signaling integrator): acts upstream of or within, ISO | involved in, IBA
- Gdf5 (growth differentiation factor 5): acts upstream of or within, ISO | involved in, IEA

Genes annotated directly: involved in, IEA (14):
- Acvr2b (activin A receptor type 2B)
- Acvr1c (activin A receptor type 1C)
- Tgfbr1 (transforming growth factor, beta receptor 1)
- Ly6g6e (lymphocyte antigen 6 family member G6E)
- Acvr1 (activin A receptor type 1)
- Ntrk1 (neurotrophic receptor tyrosine kinase 1)
- Bmpr1a (bone morphogenetic protein receptor type 1A)
- Ntrk3 (neurotrophic receptor tyrosine kinase 3)
- Acvrl1 (activin A receptor like type 1)
- Amhr2 (anti-Mullerian hormone receptor type 2)
- Acvr2a (activin A receptor type 2A)
- Ntrk2 (neurotrophic receptor tyrosine kinase 2)
- Tgfbr2 (transforming growth factor, beta receptor 2)
- Acvr1b (activin A receptor type 1B)

Genes annotated directly: acts upstream of or within, ISO (4):
- Mapk14 (mitogen activated protein kinase 14)
- Palm2akap2 (PALM2 and AKAP2 fusion)
- Ppm1l (protein phosphatase, Mg2+/Mn2+ dependent, 1L)
- Trps1 (transcriptional repressor GATA binding 1)

Genes annotated directly: involved in, IBA (11):
Bmp3 Gdf10 Inhbc Gdf15 Akap11 Inhba Inha Inhbb Inhbe Bmp15 Gdf9

Further genes annotated to more specific terms (174):
Adam9 Amh Appl1 Appl2 Arrb2 Atf2 Atf3 Bambi Becn1 Bmp10 Bmp2 Bmp4 Bmp5 Bmp6 Bmp7 Bmp8b Bmper Ccl2 Ccn3 Cdh5 Cdkn2b Cfc1 Chrd Chrdl1 Cited1
Cited2 Cldn5 Col1a2 Col3a1 Comp Creb1 Cripto Dab2 Ddx5 Dlx3 Dlx5 Dsg4 Dusp22 Egr1 Eid2 Eng Ero1a Etv2 Ext1 Fermt2 Fos Foxh1 Fshb Fst Fut8
Gcnt2 Gdf11 Gdf2 Gdf3 Gdf6 Gdf7 Hfe Hipk2 Hivep1 Hjv Hpgd Id1 Itgb5 Itgb6 Itgb8 Jun Lef1 Lefty1 Lefty2 Lgals5 Lrp1 Lrrc32 Ltbp2 Ltbp3 Ltbp4
Magi2 Map1lc3a Map3k1 Map3k7 Mapk3 Mapk8 Megf8 Mir122 Mir125a Mir143 Mir145 Mir147 Mir183 Mir21 Mir210 Mir212 Mir23a Mir26a1 Mir30a Mirlet7a-2 Mirlet7a1 Mirlet7b Mirlet7c-2 Mirlet7d Mirlet7f-1
Mirlet7f-1os Mirlet7f2 Mstn Msx1 Msx2 Ndp Nfia Nlk Nodal Nog Parp1 Pdcd4 Pml Pou5f1 Pparg Ptk2 Ptprk Pxn Rbpms Rgcc Rgccl1 Rgma Rgmb Ror2 Runx2
Sack1g Scube1 Scube2 Scube3 Scx Selenon Sirt1 Skil Slc39a5 Smad1 Smad2 Smad3 Smad4 Smad5 Smad6 Smad7 Smad9 Smpd3 Smurf1 Sostdc1 Spi1 Src Stat3 Tab1 Tgfb1
Tgfb2 Tgfb3 Tgfbr3 Tgfbr3l Tgif1 Tgif2 Tgif2lx2 Tmem100 Tmem119 Tnrc6c Tp53 Twsg1 Usp15 Usp9x Vsir Wfikkn1 Wfikkn2 Wwtr1 Zcchc12 Zfyve9 Zic2 Zmiz1 Znf8 Zyx

Identifier: GO:0007178
Synonyms: transmembrane receptor protein serine/threonine kinase signalling pathway
Parent terms: is a enzyme-linked receptor protein signaling pathway
Child terms with annotated genes: SMAD protein signal transduction (28); transforming growth factor beta receptor superfamily signaling pathway (183); anti-Mullerian hormone receptor signaling pathway (5)
